Organism: Homo sapiens
Source: Harmonizome dataset HPO Gene-Disease Associations
Set type: phenotype
Association: gene-phenotype associations by mapping disease genes to disease phenotypes
Measurement: association by data aggregation

Genes (14):
LBR, EZH2, HOXD10, TNNI2, HDAC6, TPM2, FLNB, ECEL1, TNNT3, COL2A1, COL1A2, FLNA, PHGDH, MYH3

Gene set: abnormality of the calcaneus
An abnormality of the calcaneus, also known as the heel bone, one of the or heel bone, one of the components of the tarsus of the foot which make up the heel. (Human Phenotype Ontology, HP_0008364)
Link: http://compbio.charite.de/hpoweb/showterm?id=HP:0008364
